Organism: Rattus norvegicus
Source: Alliance of Genome Resources disease annotations
Evidence codes: IEA electronic annotation

Associated genes (10):
- Cttn (cortactin): implicated via orthology, IEA based on CTTN (Hsa)
- Gstm1 (glutathione S-transferase mu 1): implicated via orthology, IEA based on GSTM1 (Hsa)
- Gstm2 (glutathione S-transferase mu 2): implicated via orthology, IEA based on GSTM1 (Hsa)
- Gstt1 (glutathione S-transferase theta 1): implicated via orthology, IEA based on GSTT1 (Hsa)
- Hbb-b1 (hemoglobin, beta adult major chain): implicated via orthology, IEA based on HBB (Hsa)
- Hbb-bt (hemoglobin, beta adult t chain): implicated via orthology, IEA based on HBB (Hsa)
- Hbbl1 (hemoglobin subunit beta like 1): implicated via orthology, IEA based on HBB (Hsa)
- Hmox1 (heme oxygenase 1): implicated via orthology, IEA based on HMOX1 (Hsa)
- Nos3 (nitric oxide synthase 3): implicated via orthology, IEA based on NOS3 (Hsa)
- Vegfa (vascular endothelial growth factor A): implicated via orthology, IEA based on VEGFA (Hsa)

Disease: acute chest syndrome
A lung disease that involves a vasoocclusive crisis of the pulmonary vasculature seen in patients with sickle cell anemia. The crisis is initiated by a lung infection, and the resulting inflammation and loss of oxygen tension leads to sickling of red cells and further vasoocclusion. The disease has symptom fever, has symptom pleuritic chest pain, has symptom tachypnea, has symptom cough, has symptom hypoxemia, has symptom marked leukocytosis, and has symptom diffuse infiltrates on chest radiograph.
Identifier: DOID:1584
Synonyms: acute chest syndrome in sickle cell disease; Acute Chest Syndromes
Parent terms: is a sickle cell anemia; is a syndrome; is a lung disease; is a Respiration Disorders
